Organism: Mus musculus
Source: miEAA, GO Annotations indirect mature

microRNAs (3):
- mmu-miR-190a-5p
- mmu-miR-758-3p
- mmu-miR-7b-5p

microRNA set: dimethylargininase activity (GO:0016403)
